Transcription regulation by bZIP transcription factor
Rattus norvegicus, PANTHER Pathway, Enrichment Map gene sets

Identifier: P00055
Note: members projected from human orthologs

Genes (40):
Brf2, Creb3l1, Creb3l2, Creb3l3, Creb3l4, Creb5, Crebbp, Gtf2a1, Gtf2a1l, Gtf2a2, Gtf2b, Gtf2e1, Gtf2e2, Gtf2f1, Gtf2f2, Gtf2h3, Gtf2h4, Mterf2, Polr2c, Polr2e, Polr2f, Polr2h, Polr2sl1, Prkar1b, Prkar2a,
Prkar2b, Psmc3ip, Taf11, Taf1c, Taf2, Taf6, Taf7, Taf8, Taf9, Taf9b, Tbp, Tbpl1, Tbpl2, Ttf1, Ttf2
